Atrx (ATRX, chromatin remodeler) (part 3 of 3)
Mus musculus, TFLink, small- and large-scale evidence

Targets, continued:
Ptpn22, Ptpn3, Ptpn5, Ptpn6, Ptpn7, Ptpn9, Ptprb, Ptprd, Ptpre, Ptprg, Ptprk, Ptprn2, Ptpro, Ptprr, Ptprs, Ptpru, Ptrh1, Ptrh2, Ptrhd1, Pts, Pttg1, Pttg1ip, Pum1, Pum2, Pum3,
Pura, Purb, Pus1, Pus10, Pus3, Pus7, Pus7l, Pusl1, Pvalb, Pvr, Pwp1, Pwp2, Pwwp2a, Pwwp2b, Pwwp3b, Pxdn, Pxk, Pxmp4, Pxn, Pxylp1, Pycr1, Pygb, Pygl, Pygo2, Pyroxd1,
Pyroxd2, Pzp2, Qars1, Qdpr, Qki, Qng1, Qpctl, Qrfpr, Qrich1, Qser1, Qsox1, Qsox2, Qtgal, Qtman, Qtrt1, Qtrt2, R3hcc1, R3hcc1l, R3hdm1, R3hdm2, R3hdm4, Rab11a, Rab11b, Rab11fip1, Rab11fip2,
Rab11fip3, Rab11fip4, Rab12, Rab14, Rab17, Rab18, Rab1a, Rab20, Rab21, Rab22a, Rab23, Rab26, Rab27a, Rab28, Rab29, Rab2a, Rab2b, Rab31, Rab32, Rab33b, Rab36, Rab37, Rab38, Rab39a, Rab39b,
Rab3a, Rab3b, Rab3c, Rab3d, Rab3gap1, Rab3gap2, Rab3il1, Rab3ip, Rab40b, Rab40c, Rab42, Rab43, Rab44, Rab4b, Rab5a, Rab5b, Rab5c, Rab5if, Rab6a, Rab7, Rab7b, Rab8a, Rab8b, Rab9, Rabac1,
Rabep2, Rabepk, Rabgap1l, Rabgef1, Rabggta, Rabggtb, Rabif, Rabl2, Rabl3, Rabl6, Rac1, Rac3, Rack1, Rad1, Rad17, Rad21, Rad23a, Rad23b, Rad50, Rad51, Rad51ap1, Rad51ap2, Rad51b, Rad51c, Rad52,
Rad54b, Rad54l, Rad54l2, Rad9a, Radil, Rae1, Raet1e, Raf1, Rai1, Rai14, Rala, Ralb, Ralbp1, Ralgapa1, Ralgapb, Ralgds, Ralgps1, Ralgps2, Raly, Ramacl, Ran, Ranbp1, Ranbp10, Ranbp17, Ranbp2,
Ranbp3, Ranbp6, Ranbp9, Rap1b, Rap1gap, Rap1gds1, Rap2a, Rap2c, Rapgef1, Rapgef3, Rapgef4, Rapgef6, Raph1, Rara, Rarb, Rarg, Rars1, Rars2, Rasa4, Rasal1, Rasal2, Rasgef1b, Rasgrp2, Rasgrp3, Rasl10a,
Rasl11a, Rasl11b, Rasl12, Rasl2-9, Rassf1, Rassf2, Rassf3, Rassf4, Rassf5, Rassf7, Rassf8, Rassf9, Raver1, Raver2, Rb1, Rb1cc1, Rbak, Rbbp4, Rbbp5, Rbbp6, Rbbp7, Rbbp9, Rbfa, Rbfox2, Rbks,
Rbl1, Rbl2, Rbm10, Rbm11, Rbm12, Rbm12b1, Rbm14, Rbm15, Rbm15b, Rbm17, Rbm18, Rbm19, Rbm20, Rbm22, Rbm24, Rbm25, Rbm26, Rbm27, Rbm33, Rbm34, Rbm38, Rbm39, Rbm4, Rbm42, Rbm43,
Rbm45, Rbm46, Rbm47, Rbm48, Rbm4b, Rbm5, Rbm6, Rbm7, Rbm8a, Rbms1, Rbms2, Rbms3, Rbmxl1, Rbp2, Rbp4, Rbpj, Rbpjl, Rbpms, Rbsn, Rbx1, Rc3h2, Rcan1, Rcan2, Rcan3, Rcbtb1,
Rcbtb2, Rcc1, Rcc1l, Rcc2, Rccd1, Rce1, Rchy1, Rcl1, Rcn2, Rcn3, Rcor1, Rcor2, Rcor3, Rd3, Rdh10, Rdh11, Rdh13, Rdh5, Rdm1, Rdx, Recql, Recql4, Recql5, Reep2, Reep3,
Reep4, Reep6, Rela, Relb, Rell2, Relt, Rem2, Renbp, Repin1, Reps1, Rere, Rerg, Resf1, Rest, Retn, Retreg1, Retreg2, Retreg3, Retsat, Rev1, Rev3l, Rex1bd, Rexo1, Rexo2, Rexo4,
Rexo5, Rfc1, Rfc2, Rfc3, Rfc4, Rfc5, Rfesd, Rffl, Rfk, Rfpl4b, Rft1, Rfwd3, Rfx1, Rfx2, Rfx3, Rfx4, Rfx7, Rfxank, Rfxap, Rgcc, Rgl1, Rgl2, Rgma, Rgmb, Rgp1,
Rgs10, Rgs12, Rgs14, Rgs16, Rgs17, Rgs18, Rgs2, Rgs20, Rgs3, Rgs4, Rgs6, Rgs7, Rgs9, Rgs9bp, Rhag, Rhbdd1, Rhbdd2, Rhbdd3, Rhbdf1, Rhbdf2, Rhbdl2, Rhbdl3, Rhcg, Rhd, Rhebl1,
Rhoa, Rhobtb1, Rhobtb2, Rhobtb3, Rhoc, Rhof, Rhog, Rhoq, Rhot1, Rhou, Ribc1, Ric1, Ric8a, Ric8b, Rictor, Rilpl2, Rimklb, Rims1, Rims3, Rin1, Rin2, Ring1, Rint1, Riok1, Riok2,
Riox2, Ripk1, Ripk2, Ripor2, Ripor3, Rit1, Rita1, Rlbp1, Rlf, Rlim, Rmc1, Rmdn1, Rmdn2, Rmdn3, Rmi1, Rmnd1, Rmnd5a, Rmnd5b, Rmp64, Rnase1, Rnase2a, Rnase4, Rnaseh1, Rnaseh2a, Rnasel,
Rnd1, Rnd2, Rnd3, Rnf10, Rnf103, Rnf11, Rnf113a1, Rnf114, Rnf115, Rnf121, Rnf122, Rnf123, Rnf126, Rnf13, Rnf130, Rnf135, Rnf138, Rnf141, Rnf144a, Rnf144b, Rnf145, Rnf146, Rnf149, Rnf150, Rnf157,
Rnf166, Rnf170, Rnf181, Rnf183, Rnf185, Rnf187, Rnf19a, Rnf19b, Rnf2, Rnf207, Rnf213, Rnf214, Rnf216, Rnf217, Rnf220, Rnf227, Rnf24, Rnf26, Rnf31, Rnf32, Rnf34, Rnf38, Rnf39, Rnf4, Rnf40,
Rnf41, Rnf43, Rnf44, Rnf5, Rnf6, Rnf7, Rnf7l, Rnf8, Rnft1, Rnft2, Rngtt, Rnh1, Rnls, Rnmt, Rnpc3, Rnpep, Rnps1, Ro60, Robo3, Rock2, Rogdi, Rom1, Romo1, Ropn1l, Ror2,
Rora, Rorb, Rorc, Rpa3, Rpain, Rpap1, Rpap2, Rpap3, Rpf1, Rpf2, Rpgrip1l, Rph3a, Rpia, Rpl10, Rpl10a, Rpl11, Rpl12, Rpl13a, Rpl14, Rpl15, Rpl18, Rpl18a, Rpl19, Rpl21, Rpl22,
Rpl22l1, Rpl23, Rpl23a, Rpl24, Rpl26, Rpl27, Rpl27a, Rpl28, Rpl29, Rpl3, Rpl31, Rpl32, Rpl34, Rpl35a, Rpl36, Rpl36a, Rpl36a-ps1, Rpl37, Rpl37a, Rpl38, Rpl4, Rpl41, Rpl5, Rpl6, Rpl7,
Rpl7a, Rpl7l1, Rpl8, Rpl9, Rpl9-ps1, Rplp0, Rplp1, Rplp2, Rpn1, Rpn2, Rpp14, Rpp30, Rpp38, Rprd1a, Rprd1b, Rprd2, Rprm, Rps11, Rps12, Rps14, Rps15, Rps15a, Rps17, Rps18, Rps19,
Rps19bp1, Rps2, Rps20, Rps21, Rps23, Rps24, Rps25, Rps26, Rps27, Rps27a, Rps27l, Rps28, Rps29, Rps3, Rps3a1, Rps5, Rps6, Rps6ka1, Rps6ka2, Rps6ka5, Rps6ka6, Rps6kb1, Rps6kb2, Rps6kc1, Rps7,
Rps8, Rps9, Rpsa, Rptor, Rpusd2, Rpusd4, Rrad, Rraga, Rragb, Rragc, Rragd, Rras, Rrbp1, Rreb1, Rrm1, Rrm2, Rrn3, Rrp1, Rrp15, Rrp1b, Rrp36, Rrp7a, Rrp8, Rrp9, Rrs1,
Rsad1, Rsbn1l, Rsf1, Rsl1, Rsl1d1, Rsl24d1, Rslcan18, Rsph1, Rsph14, Rsph3a, Rsph3b, Rsph4a, Rsph6a, Rsph9, Rspo1, Rspo2, Rspry1, Rsrc1, Rsrc2, Rsrp1, Rsu1, Rtbdn, Rtca, Rtcb, Rtel1,
Rtf1, Rtf2, Rtkn, Rtkn2, Rtl3, Rtl6, Rtl8b, Rtn1, Rtn2, Rtn4, Rtn4ip1, Rtn4rl1, Rtn4rl2, Rtraf, Rubcn, Rubcnl, Rufy1, Rufy2, Rufy3, Rufy4, Rundc3a, Rundc3b, Runx1t1, Runx2, Runx3,
Rusc1, Rusc2, Rusf1, Ruvbl1, Rwdd1, Rwdd2a, Rwdd4a, Rxfp4, Rxra, Rxrb, Rxrg, Rxylt1, Ryk, Ryr2, Ryr3, S100a16, S100a2, S100a4, S100a5, S100b, S100pbp, S1pr1, S1pr2, S1pr3, Saal1,
Sac3d1, Sack1a, Sack1d, Sack1g, Sack1h, Sacm1l, Sacs, Sae1, Safb, Safb2, Sall2, Samd1, Samd10, Samd13, Samd14, Samd4, Samd7, Samd8, Samd9l, Samhd1, Samsn1, Samtor, Sanbr, Sap30, Sap30bp,
Sap30l, Sapcd1, Sar1b, Saraf, Sardh, Sarnp, Sars1, Sart1, Sart3, Sash1, Sass6, Sat1, Satb2, Saxo6, Sbds, Sbf1, Sbf2, Sbk1, Sbk2, Sbno1, Sbno2, Sc5d, Scaf1, Scaf11, Scaf4,
Scaf8, Scai, Scamp2, Scamp3, Scamp4, Scamp5, Scand1, Scap, Scara5, Scarb1, Scarb2, Scd1, Scd2, Scd4, Scfd2, Scg2, Scg3, Scgb1c1, Schip1, Sclt1, Scmh1, Scml4, Scn1b, Scn2a, Scn3a,
Scn3b, Scn5a, Scn8a, Scnm1, Scnn1g, Sco2, Scp2, Scpep1, Scrg1, Scrn1, Scrt1, Scx, Scyl2, Scyl3, Sdad1, Sdc1, Sdc2, Sdc3, Sdc4, Sdcbp, Sdccag8, Sde2, Sdf2l1, Sdf4, Sdha,
Sdhaf2, Sdhaf3, Sdhb, Sdhc, Sdhd, Sdk1, Sdk2, Sds, Sec11a, Sec11c, Sec13, Sec14l1, Sec14l2, Sec14l5, Sec16a, Sec16b, Sec22a, Sec22b, Sec22c, Sec23b, Sec23ip, Sec24a, Sec24b, Sec24c, Sec24d,
Sec31a, Sec61a1, Sec61a2, Sec61b, Sec61g, Sec62, Sec63, Secisbp2, Secisbp2l, Seh1l, Sel1l, Sel1l3, Selenbp1, Selenof, Selenoh, Selenoi, Selenok, Selenom, Selenoo, Selenop, Selenos, Selenot, Selenow, Sell, Selplg,
Sem1, Sema3a, Sema3b, Sema3c, Sema3d, Sema4c, Sema4f, Sema5a, Sema5b, Sema6a, Sema6b, Sema6c, Sema6d, Sema7a, Senp1, Senp2, Senp3, Senp5, Senp6, Senp7, Senp8, Sephs1, Sephs2, Sepsecs, Septin11,
Septin2, Septin4, Septin7, Septin8, Septin9, Serac1, Serf1, Sergef, Serhl, Serinc1, Serinc3, Serinc4, Serinc5, Serp2, Serpina3a, Serpina3g, Serpina3n, Serpinb1a, Serpinb5, Serpinb6a, Serpinb6b, Serpinb8, Serpinb9, Serpine1, Serpine3,
Serpinf1, Serpinh1, Serpini1, Sertad1, Sertad2, Sertad3, Sertad4, Sesn1, Sesn2, Sestd1, Set, Setbp1, Setd1a, Setd1b, Setd2, Setd3, Setd5, Setd6, Setdb2, Setx, Sez6, Sez6l, Sf1, Sf3a3, Sf3b1,
Sf3b6, Sfi1, Sfmbt1, Sfpq, Sfr1, Sfrp1, Sfrp4, Sfswap, Sft2d1, Sft2d2, Sftpb, Sfxn1, Sfxn2, Sfxn5, Sgcb, Sgce, Sgf29, Sgk1, Sgk2, Sgms1, Sgms2, Sgo1, Sgpl1, Sgpp1, Sgsh,
Sgsm1, Sgta, Sgtb, Sh2b1, Sh2b2, Sh2b3, Sh2d6, Sh3bgrl, Sh3bgrl2, Sh3bp1, Sh3bp2, Sh3bp4, Sh3bp5, Sh3bp5l, Sh3d19, Sh3gl1, Sh3gl3, Sh3glb1, Sh3glb2, Sh3kbp1, Sh3pxd2b, Sh3rf2, Sh3rf3, Sh3tc1, Sh3tc2,
Shank2, Shank3, Sharpin, Shb, Shc2, Shc4, Shcbp1, Shfl, Shisa4, Shisa7, Shisal2b, Shld1, Shld2, Shmt1, Shoc2, Shpk, Shq1, Shroom2, Shroom3, Siae, Siah2, Siglecg, Siglecl2, Sigmar1, Sik2,
Sik3, Sike1, Sil1, Sin3a, Sin3b, Sinhcaf, Sipa1, Sipa1l3, Sir2l1, Siral2, Sirpa, Sirt1, Sirt3, Sirt4, Sirt6, Six3, Six4, Six5, Ska1, Ska2, Ska3, Skap2, Skic2, Skic3, Skic8,
Skil, Skp1, Skp2, Slain1, Slain2, Slbp, Slc10a3, Slc10a6, Slc10a7, Slc11a1, Slc11a2, Slc12a2, Slc12a4, Slc12a9, Slc13a3, Slc13a4, Slc13a5, Slc15a4, Slc16a10, Slc16a14, Slc16a2, Slc16a6, Slc16a9, Slc17a5, Slc17a6,
Slc18a1, Slc18b1, Slc19a2, Slc1a1, Slc1a2, Slc1a4, Slc1a5, Slc1a7, Slc20a1, Slc20a2, Slc22a15, Slc22a21, Slc22a23, Slc22a4, Slc22a5, Slc23a1, Slc23a2, Slc24a2, Slc24a4, Slc25a1, Slc25a12, Slc25a13, Slc25a14, Slc25a15, Slc25a16,
Slc25a17, Slc25a18, Slc25a19, Slc25a20, Slc25a23, Slc25a25, Slc25a27, Slc25a28, Slc25a29, Slc25a3, Slc25a30, Slc25a32, Slc25a35, Slc25a36, Slc25a38, Slc25a39, Slc25a40, Slc25a42, Slc25a44, Slc25a45, Slc25a5, Slc25a51, Slc25a53, Slc26a11, Slc26a2,
Slc26a6, Slc26a8, Slc27a1, Slc27a6, Slc29a1, Slc29a2, Slc29a3, Slc29a4, Slc2a1, Slc2a10, Slc2a12, Slc2a13, Slc2a4, Slc2a6, Slc2a9, Slc30a3, Slc30a7, Slc31a1, Slc33a1, Slc33a2, Slc35a1, Slc35a4, Slc35a5, Slc35b1, Slc35b2,
Slc35b3, Slc35b4, Slc35d1, Slc35d2, Slc35e1, Slc35e2, Slc35e3, Slc35e4, Slc35f1, Slc35f4, Slc35f5, Slc35f6, Slc35g1, Slc35h1, Slc36a1, Slc36a2, Slc36a4, Slc37a1, Slc38a10, Slc38a12, Slc38a2, Slc38a3, Slc38a6, Slc38a7, Slc38a9,
Slc39a10, Slc39a11, Slc39a12, Slc39a13, Slc39a14, Slc39a3, Slc39a6, Slc39a7, Slc39a8, Slc39a9, Slc3a2, Slc41a1, Slc41a2, Slc41a3, Slc43a2, Slc44a1, Slc45a4, Slc46a1, Slc46a3, Slc48a1, Slc49a3, Slc49a4, Slc4a1, Slc4a11, Slc4a1ap,
Slc4a2, Slc4a3, Slc4a4, Slc4a5, Slc4a7, Slc4a8, Slc50a1, Slc52a3, Slc5a3, Slc5a5, Slc5a6, Slc60a1, Slc60a2a, Slc60a2b, Slc61a1, Slc66a2, Slc66a3, Slc67a2, Slc68a1, Slc68a2, Slc6a1, Slc6a12, Slc6a19, Slc6a21, Slc6a4,
Slc6a6, Slc6a8, Slc71a2, Slc72a1, Slc75a1, Slc7a1, Slc7a11, Slc7a2, Slc7a5, Slc7a6os, Slc7a7, Slc8a2, Slc9a1, Slc9a7, Slc9a8, Slc9b2, Slc9d1, Slco1a5, Slco3a1, Slco5a1, Slf1, Slf2, Slfn14, Slit2, Slit3,
Slitrk2, Slitrk5, Slk, Slmap, Slpi, Sltm, Slurp1, Slx4, Slx4ip, Smad1, Smad2, Smad3, Smad4, Smad5, Smad6, Smad7, Smad9, Smagp, Smap1, Smarca5, Smarcad1, Smarcal1, Smarcb1, Smarcc2, Smarcd1,
Smarcd2, Smarcd3, Smarce1, Smc1a, Smc2, Smc3, Smc5, Smc6, Smchd1, Smcr8, Smdt1, Smg1, Smg5, Smg6, Smg7, Smg8, Smg9, Smim10l1, Smim11, Smim12, Smim13, Smim14, Smim17, Smim18, Smim19,
Smim20, Smim29, Smim3, Smim30, Smim43, Smim45, Smim5, Smim7, Smim8, Smn1, Smndc1, Smo, Smox, Smpd1, Smpd2, Smpd3, Smpd4, Smpdl3b, Smtnl2, Smu1, Smurf1, Smurf2, Smyd2, Smyd3, Smyd4,
Smyd5, Snai1, Snai2, Snai3, Snap29, Snap47, Snap91, Snapc1, Snapc5, Snapin, Sncaip, Snd1, Snf8, Snhg16, Snip1, Snrk, Snrnp200, Snrnp27, Snrnp35, Snrnp40, Snrnp48, Snrnp70, Snrpa, Snrpa1, Snrpb,
Snrpb2, Snrpc, Snrpd1, Snrpd2, Snrpd3, Snrpe, Snrpf, Snrpg, Snrpn, Snta1, Sntb1, Sntb2, Sntg2, Snupn, Snurf, Snx1, Snx10, Snx11, Snx12, Snx13, Snx15, Snx16, Snx17, Snx18, Snx19,
Snx2, Snx21, Snx24, Snx25, Snx27, Snx29, Snx3, Snx30, Snx32, Snx33, Snx4, Snx7, Snx8, Snx9, Soat1, Soat2, Sobp, Socs1, Socs2, Socs3, Socs4, Socs5, Socs6, Socs7, Sod1,
Sod2, Sofu1, Son, Sorbs2, Sorcs1, Sorcs2, Sord, Sorl1, Sort1, Sos1, Sos2, Sowahc, Sox1, Sox12, Sox21, Sox30, Sox4, Sox5, Sox6, Sox9, Sp1, Sp2, Sp3, Sp4, Sp6,
Spa17, Spaca6, Spaca9, Spag4, Spag6, Spag7, Spag9, Spart, Spast, Spata1, Spata13, Spata17, Spata18, Spata19, Spata2, Spata20, Spata24, Spata2l, Spata31d1e, Spata33, Spata4, Spata6, Spata6l, Spata7, Spats1,
Spats2, Spc24, Spc25, Spcs2, Spcs3, Spdye4b, Specc1, Speer4e2, Spef2, Speg, Spg11, Spg21, Sphk1, Sphk2, Spice1, Spidr, Spin1, Spindoc, Spink10, Spire2, Spmap2, Spmap2l, Spmip6, Spmip7, Spns1,
Spock1, Spon1, Spop, Spopl, Spout1, Sppl2a, Spr, Spred1, Spred2, Spred3, Spring1, Sprr1a, Sprr2i, Sprtn, Spry1, Spry2, Spry4, Spryd3, Spryd4, Spryd7, Spsb1, Spsb2, Spsb3, Spsb4, Spta1,
Sptan1, Sptbn1, Sptbn4, Sptlc1, Sptlc2, Spty2d1, Spz1, Sqle, Sqstm1, Sra1, Srbd1, Src, Srcap, Srcin1, Srd5a1, Srd5a2, Srd5a3, Srebf2, Srek1ip1, Srf, Srfbp1, Srgap1, Srgap2, Srgap3, Srl,
Srp14, Srp19, Srp68, Srp72, Srpk1, Srpk2, Srpra, Srr, Srrd, Srrm2, Srrm3, Srrt, Srsf1, Srsf10, Srsf11, Srsf12, Srsf2, Srsf3, Srsf4, Srsf5, Srsf6, Srsf7, Srsf9, Srxn1, Ss18,
Ss18l1, Ss18l2, Ssb, Ssbp1, Ssbp2, Ssbp3, Ssbp4, Ssc4d, Ssc5d, Ssh1, Ssh2, Ssmem1, Sspn, Ssr2, Ssr3, Ssr4, Ssrp1, Ssu72, St13, St3gal2, St3gal5, St6gal1, St6galnac2, St6galnac4, St6galnac6,
St7, St7l, St8sia1, St8sia2, St8sia3, Stab1, Stab2, Stac3, Stag1, Stag2, Stag3, Stam, Stam2, Stambp, Stambpl1, Stard13, Stard3, Stard4, Stard5, Stard6, Stard7, Stat3, Stat5a, Stat6, Stau1,
Stau2, Stc1, Steap1, Steap2, Steap3, Steap4, Stim1, Stim2, Stip1, Stk10, Stk11, Stk11ip, Stk16, Stk24, Stk25, Stk3, Stk32b, Stk32c, Stk38, Stk38l, Stk40, Stmn1, Stn1, Stoml1, Stoml2,
Ston1, Ston2, Stox1, Stox2, Stpg1, Stpg2, Stra6, Strada, Stradb, Strap, Strbp, Strip1, Strip2, Strn3, Strn4, Stt3a, Stt3b, Stub1, Stum, Stx11, Stx16, Stx17, Stx18, Stx1a, Stx2,
Stx3, Stx4a, Stx5a, Stx7, Stx8, Stxbp1, Stxbp3, Stxbp4, Stxbp5, Stxbp5l, Stxbp6, Styk1, Styx, Styxl2, Sucla2, Suclg1, Suds3, Sufu, Sugct, Sugp1, Sugp2, Sugt1, Sulf1, Sulf2, Sumf1,
Sumo1, Sumo2, Sumo3, Sun1, Sun2, Suox, Supt16, Supt3, Supt4a, Supt5, Supt6, Supt7l, Supv3l1, Surf1, Surf2, Surf6, Susd1, Susd4, Susd6, Suv39h2, Svbp, Svep1, Svil, Svop, Swap70,
Swsap1, Swt1, Syce2, Sycp2, Syde1, Syde2, Syf2, Sympk, Syn1, Syn2, Syn3, Syna, Syncrip, Syndig1l, Syne3, Syngap1, Syngr1, Syngr2, Syngr4, Synj1, Synj2, Synj2bp, Synm, Synpo, Synrg,
Sypl1, Sys1, Syt1, Syt10, Syt11, Syt12, Syt14, Syt2, Syt5, Syt7, Sytl1, Syvn1, Szrd1, Szt2, Tab1, Tab2, Tac2, Tacc1, Tacc3, Taco1, Tacr1, Tada1, Tada2b, Taf1, Taf10,
Taf11, Taf12, Taf15, Taf1a, Taf1b, Taf1d, Taf3, Taf4, Taf5l, Taf6l, Taf7, Taf8, Taf9, Taf9b, Tafa2, Tafa3, Tafa5, Tagln2, Tal1, Taldo1, Tamm41, Tanc1, Tanc2, Tango2, Tango6,
Taok1, Taok2, Taok3, Tap1, Tapbp, Tapt1, Tarbp2, Tardbp, Tars1, Tars2, Tas1r1, Tas2r134, Tas2r41, Tasor, Tatdn1, Tatdn2, Tatdn3, Tbc1d1, Tbc1d10a, Tbc1d10b, Tbc1d10c, Tbc1d13, Tbc1d14, Tbc1d15, Tbc1d16,
Tbc1d17, Tbc1d19, Tbc1d2, Tbc1d22a, Tbc1d22b, Tbc1d23, Tbc1d24, Tbc1d2b, Tbc1d31, Tbc1d32, Tbc1d4, Tbc1d5, Tbc1d7, Tbc1d9, Tbc1d9b, Tbcb, Tbccd1, Tbcd, Tbce, Tbcel, Tbck, Tbk1, Tbkbp1, Tbl1x, Tbl1xr1,
Tbl2, Tbl3, Tbp, Tbpl1, Tbrg1, Tbrg4, Tbx15, Tbx18, Tbx19, Tbx3, Tbxas1, Tc2n, Tcaf1, Tcaf2, Tcaim, Tcam1, Tcea1, Tcea2, Tceal3, Tceal8, Tceal9, Tceanc2, Tcerg1, Tcf12, Tcf19,
Tcf25, Tcf3, Tcf4, Tcf7, Tcf7l2, Tcfl5, Tchp, Tcim, Tcirg1, Tcn2, Tcof1, Tcp1, Tcp11, Tcp11l2, Tcta, Tcte2, Tctn1, Tctn3, Tdg, Tdp1, Tdp2, Tdrd3, Tdrd5, Tdrd7, Tdrkh,
Tead2, Tec, Tecpr1, Tecpr2, Tecr, Tedc1, Tedc2, Tef, Tefm, Telo2, Tenm3, Tenm4, Tent2, Tent4a, Tent4b, Tent5a, Tent5b, Tent5c, Tent5d, Tepsin, Terb2, Terf1, Terf2, Terf2ip, Tesk1,
Tesk2, Tesmin, Tespa1, Tet1, Tet2, Tet3, Tex10, Tex14, Tex15, Tex19.1, Tex2, Tex26, Tex261, Tex264, Tex30, Tfam, Tfap4, Tfb1m, Tfcp2, Tfcp2l1, Tfdp2, Tfeb, Tfip11, Tfpi, Tfpt,
Tfr2, Tg, Tgds, Tgfa, Tgfb2, Tgfbr1, Tgfbr3, Tgfbrap1, Tgif1, Tgif2, Tgm2, Thada, Thap11, Thap12, Thap4, Thap7, Thbs1, Thbs2, Thbs3, Thbs4, Them4, Them6, Thg1l, Thnsl1, Thoc1,
Thoc2, Thoc3, Thoc6, Thoc7, Thpo, Thra, Thrap3, Thrb, Thsd4, Thsd7a, Thtpa, Thumpd1, Thumpd2, Thumpd3, Thy1, Thyn1, Tiam1, Tiam2, Ticam1, Ticrr, Tigar, Tigd2, Tigd3, Tigit, Timcc,
Timeless, Timm10, Timm13, Timm17b, Timm21, Timm22, Timm44, Timm50, Timm8a1, Timm8b, Timm9, Timp2, Timp3, Timp4, Tinf2, Tiparp, Tiprl, Tjap1, Tjp2, Tk1, Tk2, Tkt, Tlcd1, Tlcd2, Tlcd3a,
Tlcd5, Tle1, Tle2, Tle3, Tle4, Tle6, Tlk2, Tll1, Tlnrd1, Tlr1, Tlr4, Tlr6, Tlx2, Tm2d1, Tm2d2, Tm2d3, Tm4sf1, Tm7sf2, Tm7sf3, Tm9sf1, Tm9sf3, Tm9sf4, Tma16, Tmbim1, Tmbim4,
Tmbim6, Tmc6, Tmc7, Tmc8, Tmcc1, Tmcc2, Tmcc3, Tmco1, Tmco4, Tmco6, Tmed1, Tmed2, Tmed3, Tmed4, Tmed5, Tmed7, Tmed9, Tmeff1, Tmem101, Tmem106b, Tmem106c, Tmem107, Tmem108, Tmem109, Tmem11,
Tmem115, Tmem116, Tmem117, Tmem119, Tmem120a, Tmem120b, Tmem121, Tmem123, Tmem126a, Tmem126b, Tmem128, Tmem129, Tmem131, Tmem131l, Tmem132a, Tmem132b, Tmem132c, Tmem132d, Tmem135, Tmem138, Tmem140, Tmem143, Tmem144, Tmem147, Tmem14a,
Tmem14c, Tmem150c, Tmem151a, Tmem156, Tmem161a, Tmem161b, Tmem163, Tmem164, Tmem167b, Tmem168, Tmem169, Tmem170b, Tmem175, Tmem176a, Tmem176b, Tmem177, Tmem179, Tmem179b, Tmem181a, Tmem183a, Tmem185a, Tmem185b, Tmem186, Tmem19, Tmem198,
Tmem198b, Tmem200b, Tmem202, Tmem203, Tmem204, Tmem205, Tmem208, Tmem209, Tmem214, Tmem217, Tmem218, Tmem220, Tmem221, Tmem222, Tmem223, Tmem229a, Tmem229b, Tmem230, Tmem232, Tmem237, Tmem238, Tmem242, Tmem243, Tmem245, Tmem248,
Tmem256, Tmem258, Tmem259, Tmem260, Tmem263, Tmem267, Tmem268, Tmem270, Tmem33, Tmem35a, Tmem37, Tmem38a, Tmem39a, Tmem39b, Tmem40, Tmem41a, Tmem41b, Tmem42, Tmem43, Tmem44, Tmem47, Tmem50a, Tmem53, Tmem59, Tmem60,
Tmem62, Tmem63a, Tmem63b, Tmem65, Tmem67, Tmem69, Tmem79, Tmem80, Tmem86a, Tmem86b, Tmem87b, Tmem89, Tmem9, Tmem94, Tmem95, Tmem97, Tmem9b, Tmf1, Tmie, Tmod1, Tmod2, Tmod3, Tmod4, Tmpo, Tmprss5,
Tmprss7, Tmprss9, Tmsb10, Tmt1a, Tmtc1, Tmtc2, Tmtc3, Tmub1, Tmub2, Tmx1, Tmx2, Tmx3, Tmx4, Tnc, Tnfaip1, Tnfaip2, Tnfaip3, Tnfaip6, Tnfaip8, Tnfaip8l2, Tnfrsf12a, Tnfrsf14, Tnfrsf1b, Tnfrsf21, Tnfrsf22,
Tnfrsf9, Tnfsf14, Tnfsf18, Tnfsf4, Tnfsf9, Tnik, Tnip1, Tnip3, Tnk2, Tnks, Tnks2, Tnni1, Tnni2, Tnni3, Tnnt1, Tnpo1, Tnpo3, Tnr, Tnrc18, Tnrc6a, Tnrc6b, Tnrc6c, Tns1, Tns2, Tns3,
Tns4, Tob1, Tob2, Togaram1, Togaram2, Tollip, Tom1, Tom1l2, Tomm20, Tomm22, Tomm34, Tomm40, Tomm40l, Tomm5, Tomm6, Tomm7, Tomt, Top1, Top1mt, Top2a, Top2b, Top3a, Top3b, Topbp1, Toporsl,
Tor1a, Tor1aip1, Tor1aip2, Tor1b, Tor3a, Tox, Tox3, Tox4, Tpbg, Tpcn1, Tpcn2, Tpd52, Tpd52l1, Tpd52l2, Tpgs1, Tph1, Tph2, Tpi1, Tpk1, Tpm1, Tpm2, Tpm3, Tpp2, Tppp, Tppp3,
Tpr, Tprg1l, Tprkb, Tprn, Tpsg1, Tpst1, Tpst2, Tpt1, Tra2b, Trabd, Trabd2b, Traf1, Traf2, Traf3, Traf3ip2, Traf4, Traf5, Traf6, Trafd1, Traip, Traj15, Traj23, Traj24, Traj29, Traj32,
Traj37, Traj4, Traj5, Trak1, Trak2, Tram1, Tram1l1, Trap1, Trappc1, Trappc10, Trappc11, Trappc12, Trappc13, Trappc14, Trappc2, Trappc2b, Trappc2l, Trappc3, Trappc3l, Trappc4, Trappc5, Trappc6a, Trappc6b, Trappc8, Trappc9,
Trav10n, Trav13-2, Trav17, Trav23, Trbv12-1, Trem2, Treml4, Trex1, Trf, Trgv7, Triap1, Trib1, Trib2, Trib3, Tril, Trim10, Trim16, Trim17, Trim2, Trim21, Trim23, Trim24, Trim25, Trim26, Trim28,
Trim29, Trim3, Trim32, Trim34a, Trim35, Trim36, Trim41, Trim44, Trim45, Trim46, Trim47, Trim56, Trim59, Trim62, Trim63, Trim65, Trim69, Trim7, Trim8, Trim80, Trim9, Trio, Triobp, Trip10, Trip11,
Trip12, Trip13, Trip4, Trip6, Trir, Trit1, Trmo, Trmt1, Trmt10a, Trmt10c, Trmt11, Trmt112, Trmt13, Trmt1l, Trmt2a, Trmt44, Trmt5, Trmt61a, Trmt9b, Trmu, Trnau1ap, Trnt1, Troap, Trp53, Trp53bp1,
Trp53bp2, Trp53i11, Trp53i13, Trp53inp2, Trp53rka, Trp53rkb, Trpc3, Trpc4ap, Trpm2, Trpm3, Trpm4, Trpm5, Trpm7, Trpm8, Trps1, Trpv2, Trpv4, Trrap, Trub2, Tsacc, Tsc1, Tsc2, Tsc22d1, Tsc22d3, Tsc22d4,
Tsen15, Tsen2, Tsen34, Tsen54, Tsfm, Tsga10, Tshr, Tshz1, Tshz2, Tshz3, Tsku, Tsn, Tsnax, Tsnaxip1, Tspan1, Tspan12, Tspan13, Tspan15, Tspan17, Tspan31, Tspan32, Tspan33, Tspan4, Tspan5, Tspan6,
Tspan9, Tspo, Tspoap1, Tspyl1, Tspyl2, Tssc4, Tssk6, Tst, Tstd3, Ttbk1, Ttc1, Ttc14, Ttc16, Ttc17, Ttc19, Ttc21a, Ttc27, Ttc28, Ttc29, Ttc3, Ttc32, Ttc33, Ttc34, Ttc39a, Ttc39c,
Ttc39d, Ttc4, Ttc41, Ttc5, Ttc7, Ttc7b, Ttc8, Ttc9c, Ttf2, Tti1, Tti2, Ttk, Ttl, Ttll11, Ttll12, Ttll13, Ttll3, Ttll4, Ttll5, Ttll6, Ttll7, Ttll9, Ttn, Ttpa, Ttpal,
Ttyh1, Ttyh2, Ttyh3, Tuba1a, Tuba1b, Tuba4a, Tuba8, Tubb2a, Tubb4b, Tubb5, Tubd1, Tube1, Tubg1, Tubgcp2, Tubgcp3, Tubgcp6, Tufm, Tulp3, Tulp4, Tunar, Tusc1, Tusc2, Tusc3, Tut1, Tut7,
Twf1, Twf2, Twist1, Twnk, Twsg1, Txlnb, Txn1, Txn2, Txndc11, Txndc12, Txndc15, Txndc16, Txndc17, Txndc2, Txndc5, Txndc8, Txndc9, Txnip, Txnl1, Txnl4a, Txnl4b, Txnrd1, Txnrd2, Tyms, Tyro3,
Tysnd1, Tyw1, Tyw2, Tzmp1, U2af1l4, U2af2, U2surp, U90926, Uap1, Uap1l1, Uba1, Uba3, Uba5, Uba6, Uba7, Ubac1, Ubac2, Ubald1, Ubald2, Ubap1, Ubap2, Ubash3b, Ubb, Ubc, Ubd,
Ube2b, Ube2c, Ube2d1, Ube2d2a, Ube2e2, Ube2e3, Ube2f, Ube2g1, Ube2g2, Ube2h, Ube2i, Ube2j1, Ube2j2, Ube2k, Ube2l3, Ube2l6, Ube2m, Ube2n, Ube2o, Ube2q1, Ube2q2, Ube2ql1, Ube2r2, Ube2s, Ube2u,
Ube2v1, Ube2v2, Ube2w, Ube2z, Ube3a, Ube4a, Ubiad1, Ubl3, Ubl4a, Ubl5, Ubl7, Ublcp1, Ubn1, Ubn2, Ubox5, Ubp1, Ubqln1, Ubqln2, Ubr2, Ubr3, Ubr4, Ubr5, Ubtd2, Ubxn1, Ubxn11,
Ubxn2a, Ubxn2b, Ubxn6, Ubxn7, Ubxn8, Uchl1, Uchl3, Uchl5, Uck1, Uck2, Uckl1, Ucp2, Uevld, Ufc1, Ufd1, Ufl1, Ufsp1, Ufsp2, Ugdh, Uggt1, Uggt2, Ugp2, Ugt1a1, Ugt1a10, Ugt1a6a,
Ugt8a, Uhmk1, Uhrf1, Uhrf2, Uimc1, Ulbp1, Ulk1, Ulk2, Ulk4, Umad1, Umps, Unc119b, Unc13a, Unc13b, Unc45a, Unc50, Unc5a, Unc5b, Unc5d, Unc79, Unc80, Unk, Uox, Upf2, Upf3a,
Upk1a, Upp1, Upp2, Uprt, Uqcc2, Uqcc3, Uqcc4, Uqcc5, Uqcc6, Uqcr10, Uqcr11, Uqcrb, Uqcrc1, Uqcrc2, Uqcrfs1, Uqcrh, Uqcrq, Urb1, Urb2, Urgcp, Urm1, Urod, Uros, Usb1, Use1,
Usf1, Usf2, Usf3, Ush1g, Ushbp1, Uso1, Usp1, Usp10, Usp12, Usp13, Usp14, Usp15, Usp18, Usp19, Usp2, Usp20, Usp22, Usp24, Usp25, Usp28, Usp29, Usp3, Usp30, Usp31, Usp32,
Usp33, Usp35, Usp36, Usp37, Usp39, Usp4, Usp40, Usp42, Usp43, Usp45, Usp46, Usp47, Usp48, Usp49, Usp5, Usp53, Usp6nl, Usp8, Usp9x, Uspl1, Ust, Utp14b, Utp18, Utp23, Utp25,
Utp3, Utp4, Utp6, Uvrag, Uvssa, Uxs1, Uxt, Vamp1, Vamp2, Vamp4, Vamp5, Vamp8, Vangl1, Vangl2, Vapa, Vars1, Vars2, Vasp, Vat1, Vav2, Vav3, Vax2, Vcam1, Vcan, Vcf1,
Vcp, Vcpip1, Vcpkmt, Vdac1, Vdac2, Vegfa, Vegfb, Vegfc, Vezf1, Vezt, Vgf, Vgll3, Vgll4, Vhl, Vill, Vim, Vip, Vipas39, Vipr1, Virma, Vit, Vkorc1, Vkorc1l1, Vldlr, Vma12,
Vma21, Vma22, Vmac, Vmn1r4, Vmn2r14, Vmp1, Vnn1, Vnn3, Vopp1, Vpreb1a, Vpreb3, Vps11, Vps13a, Vps13b, Vps13c, Vps13d, Vps16, Vps18, Vps25, Vps26a, Vps26b, Vps26c, Vps28, Vps33a, Vps33b,
Vps35l, Vps37b, Vps37c, Vps37d, Vps41, Vps45, Vps4a, Vps4b, Vps50, Vps51, Vps52, Vps53, Vps72, Vps8, Vrk1, Vsig10, Vsig8, Vsir, Vstm5, Vta1, Vtcn1, Vti1a, Vwa1, Vwa3b, Vwa5a,
Vwa8, Vwc2, Vwc2l, Vwf, Wac, Wapl, Wars1, Wasf1, Wasf2, Washc1, Washc2, Washc4, Washc5, Wasl, Wbp1, Wbp11, Wbp2, Wbp4, Wdcp, Wdfy1, Wdfy2, Wdfy3, Wdhd1, Wdr1, Wdr11,
Wdr12, Wdr17, Wdr18, Wdr24, Wdr25, Wdr26, Wdr31, Wdr33, Wdr35, Wdr36, Wdr37, Wdr38, Wdr4, Wdr41, Wdr43, Wdr44, Wdr45, Wdr45b, Wdr46, Wdr47, Wdr55, Wdr6, Wdr62, Wdr7, Wdr70,
Wdr73, Wdr74, Wdr75, Wdr76, Wdr77, Wdr81, Wdr82, Wdr83, Wdr83os, Wdr86, Wdr89, Wdr90, Wdr93, Wdr95, Wdtc1, Wee1, Wfdc10, Wfdc3, Wfs1, Whamm, Whr1, Whrn, Wipf1, Wipf2, Wipi2,
Wiz, Wls, Wnk4, Wnt10a, Wnt10b, Wnt5a, Wnt5b, Wnt9a, Wrap53, Wrnip1, Wsb1, Wsb2, Wscd1, Wscd2, Wtap, Wtip, Wwc1, Wwc2, Wwox, Wwp1, Wwp2, Wwtr1, Xab2, Xbp1, Xiap,
Xk, Xkr6, Xndc1, Xntrpc, Xpc, Xpnpep1, Xpnpep3, Xpo1, Xpo6, Xpot, Xrcc1, Xrcc2, Xrcc3, Xrcc5, Xrcc6, Xrn1, Xrra1, Xtbd1, Xxylt1, Xylb, Xylt1, Xylt2, Yae1d1, Yaf2, Yap1,
Yars1, Yars2, Ybey, Ybx1, Ybx2, Ybx3, Ydjc, Yeats2, Yeats4, Yif1a, Yif1b, Yipf1, Yipf2, Yipf4, Yipf5, Yipf6, Yjefn3, Yju2, Yju2b, Ykt6, Ylpm1, Yme1l1, Yod1, Ypel1, Ypel3,
Ypel4, Ypel5, Ythdc1, Ythdf2, Ythdf3, Ywhag, Ywhah, Ywhaq, Ywhaz, Yy1, Zbed4, Zbp1, Zbtb1, Zbtb10, Zbtb11, Zbtb14, Zbtb17, Zbtb18, Zbtb2, Zbtb20, Zbtb24, Zbtb25, Zbtb3, Zbtb33, Zbtb34,
Zbtb35, Zbtb37, Zbtb38, Zbtb39, Zbtb4, Zbtb40, Zbtb41, Zbtb44, Zbtb45, Zbtb46, Zbtb48, Zbtb49, Zbtb7b, Zbtb7c, Zbtb8b, Zbtb8os, Zbtb9, Zc2hc1a, Zc2hc1c, Zc3h10, Zc3h12b, Zc3h12c, Zc3h13, Zc3h14, Zc3h15,
Zc3h18, Zc3h3, Zc3h6, Zc3h7a, Zc3hav1, Zc3hav1l, Zc3hc1, Zc4h2, Zcchc14, Zcchc17, Zcchc2, Zcchc24, Zcchc3, Zcchc4, Zcchc7, Zcchc8, Zcchc9, Zcrb1, Zcwpw1, Zdhhc12, Zdhhc13, Zdhhc16, Zdhhc17, Zdhhc18, Zdhhc20,
Zdhhc21, Zdhhc3, Zdhhc4, Zdhhc5, Zdhhc6, Zdhhc9, Zeb1, Zeb2, Zfand1, Zfand2a, Zfand2b, Zfand3, Zfand4, Zfand5, Zfas1, Zfhx2, Zfhx4, Zfp1, Zfp1003, Zfp1004, Zfp1005, Zfp1006, Zfp1007, Zfp1008, Zfp101,
Zfp106, Zfp11, Zfp110, Zfp111, Zfp112, Zfp113, Zfp114, Zfp119b, Zfp12, Zfp128, Zfp13, Zfp141, Zfp142, Zfp143, Zfp146, Zfp148, Zfp157, Zfp160, Zfp180, Zfp184, Zfp185, Zfp189, Zfp207, Zfp212, Zfp213,
Zfp219, Zfp229, Zfp236, Zfp24, Zfp248, Zfp26, Zfp260, Zfp267, Zfp27, Zfp273, Zfp275, Zfp28, Zfp280b, Zfp280c, Zfp280d, Zfp281, Zfp282, Zfp286, Zfp292, Zfp3, Zfp316, Zfp318, Zfp319, Zfp322a, Zfp326,
Zfp329, Zfp335, Zfp341, Zfp345, Zfp346, Zfp35, Zfp354a, Zfp354b, Zfp358, Zfp36, Zfp362, Zfp365, Zfp367, Zfp369, Zfp36l1, Zfp36l2, Zfp384, Zfp385b, Zfp395, Zfp397, Zfp398, Zfp40, Zfp407, Zfp408, Zfp41,
Zfp410, Zfp414, Zfp418, Zfp420, Zfp422, Zfp426, Zfp428, Zfp429, Zfp438, Zfp442, Zfp444, Zfp445, Zfp446, Zfp449, Zfp451, Zfp455, Zfp457, Zfp458, Zfp46, Zfp467, Zfp472, Zfp493, Zfp507, Zfp51, Zfp512,
Zfp512b, Zfp513, Zfp516, Zfp518a, Zfp518b, Zfp521, Zfp523, Zfp524, Zfp526, Zfp532, Zfp536, Zfp551, Zfp553, Zfp558, Zfp560, Zfp563, Zfp566, Zfp568, Zfp57, Zfp574, Zfp579, Zfp58, Zfp580, Zfp583, Zfp593,
Zfp595, Zfp597, Zfp598, Zfp60, Zfp606, Zfp607b, Zfp608, Zfp609, Zfp61, Zfp617, Zfp619, Zfp62, Zfp622, Zfp623, Zfp629, Zfp637, Zfp638, Zfp639, Zfp64, Zfp641, Zfp644, Zfp646, Zfp65, Zfp652, Zfp655,
Zfp658, Zfp661, Zfp663, Zfp664, Zfp667, Zfp668, Zfp672, Zfp677, Zfp68, Zfp687, Zfp688, Zfp689, Zfp69, Zfp691, Zfp692, Zfp696, Zfp7, Zfp703, Zfp704, Zfp706, Zfp707, Zfp708, Zfp710, Zfp712, Zfp719,
Zfp729a, Zfp729b, Zfp738, Zfp74, Zfp740, Zfp746, Zfp747, Zfp758, Zfp759, Zfp760, Zfp764, Zfp768, Zfp770, Zfp771, Zfp773, Zfp784, Zfp786, Zfp787, Zfp788, Zfp790, Zfp791, Zfp799, Zfp800, Zfp808, Zfp809,
Zfp810, Zfp82, Zfp820, Zfp821, Zfp825, Zfp827, Zfp84, Zfp846, Zfp850, Zfp866, Zfp867, Zfp868, Zfp87, Zfp871, Zfp874b, Zfp879, Zfp882, Zfp91, Zfp93, Zfp932, Zfp933, Zfp935, Zfp937, Zfp938, Zfp94,
Zfp940, Zfp942, Zfp943, Zfp944, Zfp945, Zfp946, Zfp948, Zfp949, Zfp950, Zfp952, Zfp953, Zfp959, Zfp960, Zfp961, Zfp963, Zfp971, Zfp974, Zfp975, Zfp976, Zfp984, Zfp994, Zfp995, Zfpl1, Zfpm1, Zfpm2,
Zfr, Zfr2, Zfyve1, Zfyve16, Zfyve19, Zfyve21, Zfyve26, Zfyve27, Zfyve28, Zgpat, Zhx1, Zhx2, Zhx3, Zkscan1, Zkscan14, Zkscan17, Zkscan2, Zkscan3, Zkscan4, Zkscan5, Zkscan6, Zkscan8, Zmat5, Zmiz1, Zmiz2,
Zmym1, Zmym2, Zmym3, Zmym4, Zmym5, Zmym6, Zmynd11, Zmynd12, Zmynd15, Zmynd8, Znfx1, Zng1, Znhit1, Znhit3, Znhit6, Znrd2, Znrf1, Znrf2, Znrf3, Zpbp, Zpbp2, Zpld1, Zpr1, Zranb3, Zrsr2,
Zrsr2-ps1, Zscan12, Zscan20, Zscan21, Zscan22, Zscan25, Zscan26, Zswim4, Zswim6, Zswim7, Zswim8, Zswim9, Zup1, Zw10, Zwilch, Zwint, Zxdc, Zyg11b, Zyx, Zzef1
